Organism: Homo sapiens
Source: miEAA, miRPathDB GO Biological process mature

microRNAs (1):
- hsa-miR-1-3p

microRNA set: negative regulation of vitamin D receptor signaling pathway
